# rough endoplasmic reticulum (GO:0005791)

Organism: Rattus norvegicus
Source: miEAA, GO Annotations indirect mature

microRNAs (11):
- rno-miR-26a-5p
- rno-miR-30a-5p
- rno-miR-190a-5p
- rno-miR-16-5p
- rno-let-7a-5p
- rno-miR-1-3p
- rno-miR-195-5p
- rno-miR-27b-3p
- rno-miR-17-5p
- rno-miR-34a-5p
- rno-miR-18a-5p
